Organism: Mus musculus
Source: miEAA, TransmiR Transcription factors precursor

microRNAs (1):
- mmu-mir-34a

microRNA set: Trp73
